Compound: PD226680
Species: Homo sapiens
Database: Probes & Drugs

Targets (8):
- STAT1 (signal transducer and activator of transcription 1): cellular pActivity 5.87
- NPC1 (NPC intracellular cholesterol transporter 1): biochemical pActivity 5.8
- KDM4E (lysine demethylase 4E): biochemical pActivity 4.6
- MAPT (microtubule associated protein tau): biochemical pActivity 4.9
- RAB9A (RAB9A, member RAS oncogene family): biochemical pActivity 5.8
- MEN1 (menin 1): biochemical pActivity 4.85
- KMT2A (lysine methyltransferase 2A): biochemical pActivity 4.85
- ALDH1A1 (aldehyde dehydrogenase 1 family member A1): biochemical pActivity 4.55
